negative regulation of sarcomere organization
Bos taurus, Gene Ontology annotations

Any process that decreases the rate, frequency or extent of myofibril assembly by organization of muscle actomyosin into sarcomeres. The sarcomere is the repeating unit of a myofibril in a muscle cell, composed of an array of overlapping thick and thin filaments between two adjacent Z discs.

Identifier: GO:0060299
Synonyms: negative regulation of sarcomere organisation
Parent terms: is a negative regulation of cell development; is a negative regulation of cytoskeleton organization; is a regulation of sarcomere organization; is a negative regulation of organelle assembly; is a negative regulation of supramolecular fiber organization
Regulates: negatively regulates sarcomere organization
Aspect: biological process
Evidence codes: IEA electronic annotation

Genes annotated directly (1):
- CAV3 (caveolin 3): involved in, IEA
